# Leading Strand Synthesis R-HSA-69109

Organism: Homo sapiens
Source: Enrichr library Reactome 2022
Set type: genes taking part in a curated pathway
Resource: https://reactome.org/download-data

Genes (14):
PCNA POLA1 POLA2 POLD1 POLD2 POLD3 POLD4 PRIM1 PRIM2 RFC2 RFC3 RFC4 RFC5 SLC19A1
